microRNA: mmu-let-7f-5p (part 3 of 3)
Species: Mus musculus
Database: DIANA-TarBase v9

Targets supported by HITS-CLIP, continued:
Sptlc2, Sptssa, Spty2d1, Sqor, Sra1, Srcap, Srd5a1, Srd5a3, Srebf2, Srek1, Srek1ip1, Srgap2, Srgap3, Srm, Srp68, Srp72, Srpk2, Srpra, Srr, Srrm1, Srsf1, Srsf2, Srsf6, Srsf7, Srxn1,
Ss18, Ss18l1, Ss18l2, Ssbp2, Ssh1, Ssh2, Ssr1, Ssr2, Ssr4, Ssrp1, Ssx2ip, St3gal1, St3gal5, St3gal6, St6gal1, St6galnac4, St7l, St8sia1, St8sia3, St8sia4, Stab1, Stag1, Stag2, Stag3, Stambp,
Stap1, Stard10, Stard13, Stard3nl, Stard4, Stard5, Stard8, Stard9, Stat2, Stat3, Stat4, Stat5a, Stat5b, Stat6, Stau1, Stbd1, Stc1, Stc2, Steap2, Steap3, Steap4, Steep1, Stil, Stim1, Stim2,
Stk10, Stk11, Stk11ip, Stk17b, Stk24, Stk26, Stk35, Stk38, Stk38l, Stk39, Stk40, Stox2, Stra6, Stra6l, Strip1, Strip2, Strn3, Strn4, Stt3a, Stub1, Stx12, Stx16, Stx17, Stx18, Stx3,
Stx5a, Stx6, Stx7, Stxbp1, Stxbp3, Stxbp5l, Styxl2, Sub1, Sucla2, Sucnr1, Sufu, Sult2a8, Sumf2, Sun1, Sun2, Suox, Supt16, Supt20, Supt6, Supt7l, Surf4, Susd6, Suv39h2, Suz12, Sv2a,
Sv2b, Sv2c, Svil, Swap70, Swsap1, Swt1, Syap1, Syf2, Sympk, Syn1, Sync, Syncrip, Syne1, Syne2, Syngap1, Syngr1, Syngr3, Synj1, Synj2, Synpo2l, Synrg, Syp, Sypl1, Syt1, Syt11,
Syt16, Syt2, Syt7, Syvn1, Szt2, Tab2, Tab3, Tacc2, Tacc3, Taco1, Tada1, Tada2a, Taf1, Taf10, Taf1b, Taf2, Taf4, Taf4b, Taf5, Taf5l, Taf6, Taf8, Tagap, Tagln, Tagln2,
Tagln3, Tanc1, Tanc2, Tango2, Tank, Taok1, Taok2, Taok3, Tap1, Tap2, Tapbp, Tardbp, Tars1, Tars2, Tasl, Tasl2, Tasor2, Tat, Tatdn2, Tax1bp1, Tbc1d1, Tbc1d10a, Tbc1d10b, Tbc1d10c, Tbc1d13,
Tbc1d14, Tbc1d15, Tbc1d16, Tbc1d22b, Tbc1d24, Tbc1d2b, Tbc1d30, Tbc1d5, Tbc1d7, Tbc1d8b, Tbce, Tbcel, Tbck, Tbk1, Tbkbp1, Tbl1x, Tbl1xr1, Tbl2, Tbl3, Tbpl1, Tbrg1, Tbrg4, Tbx20, Tbx3, Tbxas1,
Tcaim, Tcerg1, Tcf12, Tcf20, Tcf25, Tcf3, Tcf4, Tcf7l1, Tcf7l2, Tcirg1, Tcn2, Tcof1, Tcp11l1, Tcp11l2, Tcta, Tdo2, Tdp2, Tdrd7, Tead1, Tec, Tecpr1, Tecr, Tef, Tek, Tent5a,
Tent5c, Tep1, Terf2, Terf2ip, Tes, Tesc, Tesk1, Tet2, Tex10, Tex15, Tex2, Tex261, Tex30, Tfam, Tfb1m, Tfcp2l1, Tfdp1, Tfdp2, Tfe3, Tfg, Tfip11, Tfr2, Tfrc, Tg, Tgds,
Tgfbi, Tgfbr2, Tgfbr3, Tgif1, Tgm2, Tgoln1, Tgs1, Thada, Thap1, Thap12, Thap2, Thap3, Thap4, Thbd, Themis, Themis2, Thg1l, Thnsl2, Thoc3, Thoc5, Thoc7, Thop1, Thrap3, Thrsp, Thsd7a,
Thtpa, Thumpd3, Tial1, Tiam1, Ticrr, Tigar, Tigd2, Timm10, Timm10b, Timm17a, Timm17b, Timm29, Timm8b, Timp3, Tinagl1, Tipin, Tirap, Tjap1, Tjp1, Tjp2, Tjp3, Tkfc, Tkt, Tlcd3a, Tlcd4,
Tle3, Tle4, Tle5, Tlk1, Tln1, Tln2, Tlnrd1, Tlr1, Tlr13, Tlr3, Tlr4, Tlr7, Tm2d3, Tm6sf1, Tm6sf2, Tm9sf3, Tm9sf4, Tmbim1, Tmbim4, Tmbim6, Tmc7, Tmc8, Tmcc1, Tmco1, Tmed4,
Tmed5, Tmed9, Tmem101, Tmem106a, Tmem106b, Tmem11, Tmem127, Tmem131, Tmem132a, Tmem140, Tmem143, Tmem147, Tmem161a, Tmem161b, Tmem163, Tmem164, Tmem167, Tmem167b, Tmem168, Tmem170, Tmem170b, Tmem175, Tmem176a, Tmem178b, Tmem179b,
Tmem181a, Tmem183a, Tmem184b, Tmem185b, Tmem186, Tmem198b, Tmem201, Tmem209, Tmem214, Tmem222, Tmem223, Tmem229b, Tmem237, Tmem243, Tmem245, Tmem25, Tmem259, Tmem260, Tmem33, Tmem37, Tmem38a, Tmem39a, Tmem39b, Tmem41a, Tmem50b,
Tmem51, Tmem53, Tmem59, Tmem60, Tmem62, Tmem63a, Tmem64, Tmem65, Tmem68, Tmem69, Tmem70, Tmem86a, Tmem86b, Tmem87a, Tmem8b, Tmem94, Tmf1, Tmod1, Tmod2, Tmod3, Tmpo, Tmprss2, Tmsb10, Tmt1b, Tmtc1,
Tmtc2, Tmtc3, Tmx3, Tmx4, Tnc, Tnf, Tnfaip1, Tnfaip2, Tnfaip3, Tnfaip8, Tnfaip8l2, Tnfrsf11a, Tnfrsf1a, Tnfrsf1b, Tnfrsf26, Tnfrsf4, Tnfrsf9, Tnfsf11, Tnfsf8, Tnfsf9, Tnik, Tnip1, Tnip3, Tnk2, Tnnc1,
Tnni3k, Tnpo1, Tnpo2, Tnpo3, Tnrc18, Tnrc6b, Tnrc6c, Tns1, Tns2, Tns3, Tob1, Tob2, Togaram1, Tollip, Tom1l2, Tomm22, Top1, Top2a, Top2b, Top3a, Top3b, Topbp1, Topors, Tor1aip1, Tor1aip2,
Tor2a, Tor3a, Tor4a, Tox, Tox3, Tox4, Tpgs2, Tpi1, Tpk1, Tpm1, Tpm4, Tpmt, Tpp1, Tpp2, Tppp3, Tpr, Tprg1l, Tprkb, Tprn, Tpst2, Tpx2, Tra2a, Trabd, Trabd2b, Traf3,
Traf3ip3, Traf7, Trafd1, Trak2, Tram1, Tram2, Trap1, Trappc10, Trappc11, Trappc12, Trappc13, Trappc14, Trappc2l, Trappc3, Trappc4, Trappc8, Trappc9, Trem2, Treml4, Treml6, Trerf1, Trhde, Triap1, Trib1, Trib2,
Trib3, Trim12c, Trim2, Trim21, Trim23, Trim24, Trim25, Trim26, Trim27, Trim32, Trim33, Trim34a, Trim35, Trim41, Trim44, Trim55, Trim59, Trim6, Trim63, Trim65, Trim68, Trim7, Trim71, Trim72, Trio,
Trip11, Trip12, Trmo, Trmt10a, Trmt10c, Trmt1l, Trmt2b, Trmt5, Trnt1, Trp53, Trp53bp1, Trp53bp2, Trp53inp1, Trp53inp2, Trp53rkb, Trpc3, Trpc4ap, Trpm2, Trpm3, Trpm7, Trps1, Tsc1, Tsc2, Tsc22d3, Tshz1,
Tshz2, Tsku, Tsn, Tsnax, Tspan13, Tspan14, Tspan17, Tspan2, Tspan3, Tspan31, Tspan32, Tspan4, Tspan5, Tspan9, Tspyl1, Tspyl2, Tsr1, Tsr3, Ttbk1, Ttc13, Ttc14, Ttc17, Ttc19, Ttc27, Ttc28,
Ttc3, Ttc36, Ttc38, Ttc39a, Ttc39c, Ttc4, Ttc5, Ttc7, Ttc7b, Ttc9c, Ttf2, Tti1, Tti2, Ttk, Ttl, Ttll4, Ttll7, Ttn, Ttpa, Ttpal, Ttyh2, Ttyh3, Tuba8, Tubb5, Tubd1,
Tube1, Tubg1, Tubgcp3, Tubgcp4, Tubgcp5, Tulp4, Tusc2, Tut4, Tut7, Twf2, Txlnb, Txn2, Txndc11, Txndc12, Txndc16, Txndc5, Txndc9, Txnrd1, Txnrd2, Txnrd3, Tyk2, Tyro3, Tyrobp, Tysnd1, Tyw1,
Uap1, Uba1, Uba2, Uba3, Ubac2, Ubald1, Ubap2, Ubap2l, Ubash3a, Ubash3b, Ubb, Ube2a, Ube2b, Ube2c, Ube2d1, Ube2d2a, Ube2d3, Ube2f, Ube2h, Ube2k, Ube2l3, Ube2l6, Ube2o, Ube2q1, Ube2q2,
Ube2r2, Ube2w, Ube3a, Ube3b, Ube3c, Ubfd1, Ubiad1, Ubl3, Ubl4a, Ubn1, Ubn2, Ubox5, Ubp1, Ubqln1, Ubr1, Ubr3, Ubr4, Ubtd1, Ubtd2, Ubxn2a, Ubxn4, Ubxn6, Ubxn7, Ubxn8, Uchl1,
Ucp2, Ucp3, Ufc1, Ufl1, Ufsp2, Ugcg, Ugdh, Uggt1, Ugp2, Ugt1a1, Ugt1a7c, Ugt2b1, Ugt2b34, Ugt2b35, Ugt2b36, Ugt3a1, Uhrf1, Uhrf2, Uimc1, Ulbp1, Ulk1, Ulk2, Umad1, Unc119b, Unc13b,
Unc13c, Unc45a, Unc45b, Unc50, Unc5cl, Unc80, Unk, Uox, Upb1, Upf2, Upp1, Uprt, Uqcc1, Uqcr10, Uqcrc2, Uqcrh, Urb2, Urgcp, Uri1, Usb1, Usf3, Uso1, Usp1, Usp11, Usp13,
Usp14, Usp15, Usp18, Usp19, Usp2, Usp20, Usp21, Usp22, Usp25, Usp28, Usp3, Usp30, Usp31, Usp32, Usp33, Usp34, Usp36, Usp37, Usp38, Usp4, Usp40, Usp42, Usp45, Usp46, Usp47,
Usp48, Usp49, Usp5, Usp53, Usp54, Usp6nl, Usp7, Usp8, Usp9x, Uspl1, Ust, Utp18, Utp20, Utp23, Utp25, Utrn, Uty, Uxs1, Vac14, Vamp1, Vamp2, Vamp3, Vapa, Vasp, Vav1,
Vav3, Vbp1, Vcan, Vcf1, Vcl, Vcp, Vcpip1, Vdac1, Vdac2, Vegfa, Vegfb, Vegfc, Vezf1, Vezt, Vhl, Vim, Vipr1, Vkorc1, Vkorc1l1, Vldlr, Vma12, Vma22, Vmp1, Vnn1, Vps11,
Vps13a, Vps13b, Vps13d, Vps16, Vps26b, Vps26c, Vps29, Vps33b, Vps35, Vps35l, Vps39, Vps41, Vps4a, Vps4b, Vps50, Vps53, Vps54, Vps8, Vrk1, Vrk3, Vsir, Vsnl1, Vstm5, Vta1, Vti1b,
Vtn, Vwa8, Vwce, Wars1, Wasf1, Wasf2, Washc2, Washc3, Washc5, Wbp1l, Wbp2, Wdfy1, Wdfy2, Wdfy3, Wdfy4, Wdhd1, Wdr1, Wdr11, Wdr13, Wdr18, Wdr20, Wdr33, Wdr37, Wdr41, Wdr43,
Wdr44, Wdr45b, Wdr47, Wdr48, Wdr5, Wdr59, Wdr6, Wdr7, Wdr70, Wdr73, Wdr76, Wdr77, Wdr81, Wdr82, Wdr89, Wdtc1, Wfs1, Whamm, Wipf1, Wipf2, Wipf3, Wipi1, Wipi2, Wiz, Wnk3,
Wnt9a, Wrn, Wrnip1, Wsb1, Wsb2, Wscd2, Wtap, Wtip, Wwc1, Wwc2, Wwp1, Wwp2, Wwtr1, Xab2, Xbp1, Xdh, Xiap, Xirp1, Xkr8, Xkr9, Xpc, Xpnpep1, Xpnpep2, Xpnpep3, Xpo1,
Xpo7, Xrcc2, Xrcc5, Xrcc6, Xrn1, Xrn2, Xtbd1, Xxylt1, Xylt1, Xylt2, Yap1, Yars1, Ybey, Ybx1, Yeats2, Yes1, Yif1b, Yipf1, Yipf2, Yipf3, Yipf4, Yipf5, Yipf6, Yme1l1, Yod1,
Ypel2, Ypel3, Ypel5, Ythdc2, Ythdf1, Ywhab, Ywhah, Ywhaz, Yy1, Zap70, Zbed3, Zbed6, Zbp1, Zbtb1, Zbtb11, Zbtb14, Zbtb16, Zbtb18, Zbtb20, Zbtb21, Zbtb22, Zbtb25, Zbtb32, Zbtb33, Zbtb34,
Zbtb35, Zbtb38, Zbtb4, Zbtb41, Zbtb43, Zbtb44, Zbtb45, Zbtb46, Zbtb5, Zbtb7a, Zbtb7b, Zbtb9, Zc3h10, Zc3h13, Zc3h14, Zc3h4, Zc3h6, Zc3h7a, Zc3h7b, Zc3hav1, Zc4h2, Zcchc10, Zcchc14, Zcchc2, Zcchc3,
Zcchc4, Zcchc8, Zcchc9, Zcrb1, Zdhhc13, Zdhhc16, Zdhhc18, Zdhhc2, Zdhhc20, Zdhhc21, Zdhhc3, Zdhhc5, Zdhhc8, Zeb1, Zeb2, Zer1, Zfand3, Zfand4, Zfand5, Zfand6, Zfhx2, Zfhx3, Zfhx4, Zfp101, Zfp106,
Zfp12, Zfp13, Zfp141, Zfp142, Zfp146, Zfp148, Zfp157, Zfp160, Zfp182, Zfp202, Zfp207, Zfp213, Zfp217, Zfp24, Zfp248, Zfp26, Zfp260, Zfp263, Zfp266, Zfp267, Zfp275, Zfp276, Zfp280b, Zfp280c, Zfp280d,
Zfp292, Zfp318, Zfp319, Zfp322a, Zfp326, Zfp329, Zfp335, Zfp346, Zfp362, Zfp367, Zfp382, Zfp384, Zfp395, Zfp398, Zfp407, Zfp41, Zfp410, Zfp414, Zfp426, Zfp446, Zfp449, Zfp451, Zfp455, Zfp46, Zfp462,
Zfp473, Zfp51, Zfp512, Zfp512b, Zfp513, Zfp516, Zfp518a, Zfp521, Zfp568, Zfp592, Zfp597, Zfp598, Zfp599, Zfp60, Zfp607a, Zfp608, Zfp609, Zfp617, Zfp618, Zfp62, Zfp622, Zfp626, Zfp629, Zfp638, Zfp641,
Zfp644, Zfp646, Zfp652, Zfp654, Zfp655, Zfp664, Zfp667, Zfp683, Zfp687, Zfp689, Zfp691, Zfp697, Zfp704, Zfp709, Zfp710, Zfp715, Zfp719, Zfp729a, Zfp729b, Zfp738, Zfp740, Zfp746, Zfp748, Zfp758, Zfp760,
Zfp763, Zfp768, Zfp770, Zfp810, Zfp827, Zfp830, Zfp831, Zfp85, Zfp865, Zfp869, Zfp871, Zfp9, Zfp91, Zfp933, Zfp940, Zfp942, Zfp949, Zfp951, Zfp955a, Zfp963, Zfpl1, Zfpm2, Zftraf1, Zfx, Zfyve16,
Zfyve21, Zfyve26, Zfyve27, Zfyve9, Zhx1, Zhx3, Zic1, Zic2, Zik1, Zkscan1, Zkscan3, Zkscan5, Zkscan7, Zkscan8, Zmat1, Zmat3, Zmat5, Zmiz1, Zmiz2, Zmym1, Zmym2, Zmym3, Zmym4, Zmynd11, Zmynd19,
Znhit1, Znhit2, Znrf1, Znrf2, Znrf3, Zranb3, Zrsr2, Zscan26, Zswim1, Zswim8, Zw10, Zwilch, Zxdc, Zyg11b, Zyx, Zzz3

Targets supported by HITS-CLIP, qCLASH (536):
Abcf1, Abcg1, Acad9, Aco2, Acss1, Actr10, Actr2, Acvr1b, Adss2, Agfg1, Ago2, Akap9, Akr1e1, Alg10, Alg9, Anapc1, Ankhd1, Anp32e, Api5, Apobec3, Arhgef12, Arid4b, Arl5a, Arl6ip6, Arl8a,
Arpc2, Arrdc3, Atad2b, Atf4, Atf6b, Atg16l1, Atg2b, Atg4b, Atm, Atosa, Atp2a2, Atp5f1b, Atp6v0e, Atr, Atrx, Atxn2l, Atxn3, Atxn7l3b, Auh, Baz1a, Baz2a, Bicd2, Birc6, Bltp2, Bmpr2,
Braf, Brwd3, Btg1, Btg2, Bzw1, C1qbp, Camk1d, Cand1, Capn7, Capzb, Cc2d1a, Ccar1, Ccdc50, Ccdc71l, Ccdc88a, Ccna2, Ccnc, Ccnf, Ccng1, Ccny, Cct2, Cct3, Cct8, Ccz1, Cd69,
Cd74, Cd83, Cdc16, Cdc25a, Cdk12, Cdk6, Cenpa, Chac1, Chd1, Chd2, Chic1, Ciao2a, Cic, Clic4, Clint1, Clptm1, Cltc, Cntrl, Cog5, Cope, Cops5, Cox5b, Crebbp, Crk, Ctsa,
Cyb5b, D17H6S53E, Dazap2, Dcaf12, Ddb1, Ddi2, Ddx3x, Ddx5, Dennd5a, Dhcr24, Dkc1, Dnajc3, Dock2, Dot1l, Dstn, Dusp2, Dync1h1, Dyrk2, E2f3, E2f4, E2f8, Ecpas, Edc4, Eef1b2, Eef2,
Efhd2, Egr1, Ehhadh, Eif2ak4, Eif3a, Eif3c, Eif4a1, Eif4g1, Eif4g2, Eif5b, Eloa, Eml4, Eml5, Ep300, Epc2, Ercc2, Ergic3, Eri1, Ermp1, Ero1a, Ewsr1, Exo1, Fam120a, Fam8a1, Fastk,
Fastkd1, Fbxl5, Fbxw11, Fcho2, Fhip2b, Firrm, Flna, Fnip1, Foxk1, Foxo3, Fstl1, Ftl1, Galnt2, Galnt4, Gars1, Gatm, Gga3, Gid4, Gigyf1, Gle1, Gmfb, Gnas, Gon4l, Got1, Grap,
Gsk3b, Gtse1, Gusb, H2-Q6, H2ax, Hbp1, Hectd1, Hectd4, Herpud1, Herpud2, Hif1an, Hirip3, Hsp90ab1, Htt, Hykk, Ice2, Ide, Ift172, Igf1r, Imp4, Ints9, Ipo7, Iqgap1, Irak1, Ireb2,
Irf2bp2, Irf4, Irf9, Irs2, Kat7, Kcmf1, Kdelr2, Kdm2a, Kdm5b, Kdm6a, Khdc4, Khnyn, Khsrp, Kif5b, Kmt2a, Kmt2b, Kmt2c, Kmt2d, Kpna3, Lamc1, Laptm5, Ldlr, Ldlrap1, Lmbr1l, Lmf2,
Lmnb1, Lnpep, Lpgat1, Lrch4, Lrrc58, Lrrc59, Lrwd1, Lsm12, Ltb, Ltn1, Macf1, Man1a, Man2a1, Mars1, Max, Mcph1, Med13, Med14, Metap1, Mettl1, Micu2, Mier1, Mier2, Mindy2, Mki67,
Mkln1, Mknk2, Mmd, Mms19, Mob4, Mocs1, Mphosph8, Mrpl20, Mrpl28, Msi2, mt-Co1, mt-Cytb, mt-Nd1, mt-Nd2, mt-Nd4, mt-Nd5, Mtdh, Mtf1, Mtf2, Mthfd1, Mthfr, Mtmr14, Mtor, Mtpn, Mxd1,
Mybl1, Mylip, Naa16, Naa25, Naa50, Nars1, Nbeal2, Ncapd2, Ndufb7, Necap1, Nedd4, Nelfa, Nf1, Nfat5, Nfatc3, Nherf1, Nhlrc3, Nisch, Nop56, Nova1, Nrdc, Nt5c2, Nucks1, Nufip2, Oas2,
Orai3, Oxa1l, Pabpc1, Paip1, Pank1, Pank3, Parp1, Patl1, Paxip1, Pcif1, Pcnx3, Pdcd11, Pds5a, Pfkl, Pfkp, Pgrmc1, Phip, Phlpp1, Pias1, Picalm, Pigm, Pik3ap1, Pim1, Pip4p1, Pkn2,
Pla2g15, Plxnd1, Pmpca, Pnkd, Pnpla6, Poc1a, Pomt2, Pou2af1, Pou2f1, Ppia, Ppil4, Ppp1ca, Ppp1r15b, Ppp1r7, Ppp2ca, Ppp2r1a, Ppp4r3a, Prc1, Prkag2, Prmt2ip, Prpf19, Prpf38b, Prpf8, Prrx1, Psmb8,
Psmc1, Psmd2, Psme4, Ptch1, Qars1, Qser1, Rab21, Rab2a, Rab2b, Rab3gap2, Rac1, Rack1, Rad23b, Ramp2, Rars2, Rbbp4, Rbm7, Rbms1, Rcc2, Rcor1, Rdh11, Reck, Retreg2, Rev3l, Rfx7,
Rhobtb3, Rhoq, Ric8b, Rigi, Ro60, Rock1, Rock2, Rpl4, Rpn1, Rpn2, Rps19bp1, Rps3, Rps6kb2, Rrm1, Rrn3, Rsu1, Rxrb, Scd1, Scd2, Scrib, Sdhaf3, Sec24c, Secisbp2, Secisbp2l, Sel1l,
Senp2, Serinc1, Sesn1, Sesn3, Setdb1, Sf3a3, Sf3b1, Sgpl1, Sh3glb1, Sik3, Ska2, Slain1, Slc16a6, Slc25a12, Slc25a36, Slc25a44, Slc7a5, Slk, Smarcc1, Smarcd1, Smc3, Smg7, Snip1, Snrnp200, Snx30,
Snx4, Sos1, Sp1, Sppl2a, Spryd3, Sqle, Sqstm1, Srprb, Srrm2, Ssb, St13, Stam, Stam2, Sting1, Stip1, Strn, Stt3b, Stxbp5, Suco, Supv3l1, Suv39h1, Taf7, Tasor, Tcp1, Tepsin,
Tet3, Tgfb1, Tgfbr1, Thbs1, Thoc2, Tia1, Tiparp, Tm2d2, Tm9sf2, Tmco6, Tmem120a, Tmem123, Tmem131l, Tmem165, Tmem38b, Tmem87b, Tnks, Tnks2, Tnrc6a, Tonsl, Trappc1, Trmt1, Trrap, Tsc22d2, Tsen34,
Ttc39b, Tuba4a, Txnip, U2surp, Uba6, Ube2j1, Ube2z, Ube4a, Ube4b, Ubr2, Ubr5, Uck2, Uhmk1, Ulk3, Upf1, Uqcrc1, Usp10, Usp24, Virma, Vps13c, Vps25, Vps26a, Vps37a, Wac, Wapl,
Wasl, Wbp11, Wdr26, Wee1, Wnk1, Xpo4, Xpo5, Xpo6, Xpot, Xpr1, Yeats4, Ylpm1, Ythdf3, Ywhae, Ywhag, Zbtb37, Zbtb39, Zc3hav1l, Zdhhc12, Zdhhc15, Zfc3h1, Zfp110, Zfp277, Zfp281, Zfp36,
Zfp36l1, Zfp36l2, Zfp706, Zfp934, Zfp955b, Zfr, Znfx1, Zranb2, Zswim5, Zwint, Zzef1

Targets supported by qCLASH (150):
- 2310009B15Rik (RIKEN cDNA 2310009B15 gene)
- Acot9 (acyl-CoA thioesterase 9)
- Actmap (actin maturation protease)
- Alox8 (arachidonate 8-lipoxygenase)
- Arf4 (ARF GTPase 4)
- Atp2a3 (ATPase, Ca++ transporting, ubiquitous)
- B630019K06Rik (RIKEN cDNA B630019K06 gene)
- Btf3l4b (basic transcription factor 3 like 4B)
- Cacul1 (CDK2 associated, cullin domain 1)
- Ccp110 (centriolar coiled coil protein 110)
- Cd19 (CD19 antigen)
- Cdk2ap1rt (cyclin dependent kinase 2 associated protein 1 retrotransposed)
- Cds2 (CDP-diacylglycerol synthase 2)
- Ciita (class II transactivator)
- Clcn4 (chloride channel, voltage-sensitive 4)
- Clec2i (C-type lectin domain family 2, member i)
- Crtc2 (CREB regulated transcription coactivator 2)
- Ctbp1 (C-terminal binding protein 1)
- Ctso (cathepsin O)
- Cybb (cytochrome b-245, beta polypeptide)
- Dcbld2 (discoidin, CUB and LCCL domain containing 2)
- Dcun1d1 (defective in cullin neddylation 1 domain containing 1)
- Ddit4 (DNA-damage-inducible transcript 4)
- Ddx18 (DEAD box helicase 18)
- Ddx50 (DExD box helicase 50)
- Depdc1a (DEP domain containing 1a)
- Dexi (dexamethasone-induced transcript)
- Dhx35 (DEAH-box helicase 35)
- Dipk2a (divergent protein kinase domain 2A)
- Dis3 (DIS3 homolog, exosome endoribonuclease and 3'-5' exoribonuclease)
- Dlx6 (distal-less homeobox 6)
- Dph6 (diphthamine biosynthesis 6)
- Dynlt1b (dynein light chain Tctex-type 1B)
- Dynlt1c (dynein light chain Tctex-type 1C)
- Eif3g (eukaryotic translation initiation factor 3, subunit G)
- Ext1 (exostosin glycosyltransferase 1)
- F9 (coagulation factor IX)
- Fuca1 (fucosidase, alpha-L- 1, tissue)
- Gatd3a (glutamine amidotransferase like class 1 domain containing 3A)
- Gdi2 (GDP dissociation inhibitor 2)
- Gm20605 (predicted gene 20605)
- Gm50388
- Gmps (guanine monophosphate synthetase)
- Gng5 (G protein subunit gamma 5)
- Gosr2 (golgi SNAP receptor complex member 2)
- Gpaa1 (GPI anchor attachment protein 1)
- Gxylt2 (glucoside xylosyltransferase 2)
- H2-Aa (histocompatibility 2, class II antigen A, alpha)
- H2-T27 (histocompatibility 2, T region locus 27)
- H3c6 (H3 clustered histone 6)
- H4c11 (H4 clustered histone 11)
- Heatr5b (HEAT repeat containing 5B)
- Hint1 (histidine triad nucleotide binding protein 1)
- Hmgn2-ps (high mobility group nucleosomal binding domain 2, pseudogene)
- Hnrnpa1 (heterogeneous nuclear ribonucleoprotein A1)
- Hspa14 (HSPA14, heat shock protein family A (Hsp70) member 14)
- Icmt (isoprenylcysteine carboxyl methyltransferase)
- Il9r (interleukin 9 receptor)
- Iscu (iron-sulfur cluster assembly enzyme)
- Kansl2 (KAT8 regulatory NSL complex subunit 2)
- Kbtbd7 (kelch repeat and BTB (POZ) domain containing 7)
- Klhl18 (kelch-like 18)
- Kpna2rt (karyopherin subunit alpha 2, retrotransposed)
- Lamtor3 (late endosomal/lysosomal adaptor, MAPK and MTOR activator 3)
- Med31 (mediator complex subunit 31)
- mt-Atp6 (ATP synthase 6, mitochondrial)
- mt-Co2 (cytochrome c oxidase II, mitochondrial)
- mt-Co3 (cytochrome c oxidase III, mitochondrial)
- mt-Nd4l (NADH dehydrogenase 4L, mitochondrial)
- Mtch2 (mitochondrial carrier 2)
- Mtrex (Mtr4 exosome RNA helicase)
- Ndufaf2 (NADH:ubiquinone oxidoreductase complex assembly factor 2)
- Nkapd1 (NKAP domain containing 1)
- Nme4 (NME/NM23 nucleoside diphosphate kinase 4)
- Nup54 (nucleoporin 54)
- Nvl (nuclear VCP-like)
- Or1l8 (olfactory receptor family 1 subfamily L member 8)
- Or51b17 (olfactory receptor family 51 subfamily B member 17)
- Or5w19 (olfactory receptor family 5 subfamily W member 19)
- Pacc1 (proton activated chloride channel 1)
- Pank4 (pantothenate kinase 4)
- Pemt (phosphatidylethanolamine N-methyltransferase)
- Phf2 (PHD finger protein 2)
- Phka2 (phosphorylase kinase alpha 2)
- Plcl2 (phospholipase C-like 2)
- Plpp1 (phospholipid phosphatase 1)
- Polr1b (polymerase (RNA) I polypeptide B)
- Polr3b (polymerase (RNA) III (DNA directed) polypeptide B)
- Polr3k (polymerase (RNA) III (DNA directed) polypeptide K)
- Ppil1 (peptidylprolyl isomerase (cyclophilin)-like 1)
- Ppp1r11 (protein phosphatase 1, regulatory inhibitor subunit 11)
- Ppp2r2d (protein phosphatase 2, regulatory subunit B, delta)
- Prkar2b (protein kinase, cAMP dependent regulatory, type II beta)
- Prkcb (protein kinase C, beta)
- Prrt4 (proline-rich transmembrane protein 4)
- Psmc5 (protease (prosome, macropain) 26S subunit, ATPase 5)
- Ptma (prothymosin alpha)
- Qtgal (queuosine-tRNA galactosyltransferase)
- Rab3gap1 (RAB3 GTPase activating protein subunit 1)
- Rabl3 (RAB, member RAS oncogene family-like 3)
- Rars1 (arginyl-tRNA synthetase 1)
- Rnf157 (ring finger protein 157)
- Rnf225 (ring finger protein 225)
- Rpl14 (ribosomal protein L14)
- Rpl18a (ribosomal protein L18A)
- Rpl23a (ribosomal protein L23A)
- Rpl24 (ribosomal protein L24)
- Rpl37 (ribosomal protein L37)
- Rpl37a (ribosomal protein L37a)
- Rpl41 (ribosomal protein L41)
- Rpl5 (ribosomal protein L5)
- Rpl7a (ribosomal protein L7A)
- Rplp0 (ribosomal protein lateral stalk subunit P0)
- Rplp1 (ribosomal protein lateral stalk subunit P1)
- Sav1 (salvador family WW domain containing 1)
- Slc12a6 (solute carrier family 12, member 6)
- Slc24a3 (solute carrier family 24 (sodium/potassium/calcium exchanger), member 3)
- Slc3a2 (solute carrier family 3 (activators of dibasic and neutral amino acid transport), member 2)
- Slco5a1 (solute carrier organic anion transporter family, member 5A1)
- Snx3 (sorting nexin 3)
- Sowahc (sosondowah ankyrin repeat domain family member C)
- Srpk1 (serine/arginine-rich protein specific kinase 1)
- Srsf9 (serine and arginine-rich splicing factor 9)
- Stk4 (serine/threonine kinase 4)
- Sumo2 (small ubiquitin-like modifier 2)
- Syngr2 (synaptogyrin 2)
- Taf1d (TATA-box binding protein associated factor, RNA polymerase I, D)
- Tdg (thymine DNA glycosylase)
- Tedc1 (tubulin epsilon and delta complex 1)
- Them6 (thioesterase superfamily member 6)
- Tmem115 (transmembrane protein 115)
- Tmem184c (transmembrane protein 184C)
- Tmem254 (transmembrane protein 254)
- Tmem72 (transmembrane protein 72)
- Tpt1 (tumor protein, translationally-controlled 1)
- Tuba1b (tubulin, alpha 1B)
- Tusc3 (tumor suppressor candidate 3)
- Ubac1 (ubiquitin associated domain containing 1)
- Urb1 (URB1 ribosome biogenesis 1 homolog (S. cerevisiae))
- Utp6 (UTP6 small subunit processome component)
- Vav2 (vav guanine nucleotide exchange factor 2)
- Vmn1r183 (vomeronasal 1 receptor 183)
- Vmn2r11 (vomeronasal 2, receptor 11)
- Vmn2r24 (vomeronasal 2, receptor 24)
- Wdr46 (WD repeat domain 46)
- Wdr62 (WD repeat domain 62)
- Xk (X-linked Kx blood group antigen, Kell and VPS13A binding protein)
- Yrdc (yrdC domain containing (E.coli))
- Zfp809 (zinc finger protein 809)
- Zfp97 (zinc finger protein 97)
